POU5F1 18358816 CHIPCHIP MESC MOUSE
Mus musculus (genes given as human orthologs), ChEA3, literature ChIP-seq library

Content: genes bound by the factor in one published ChIP-seq study

Putative targets (598):
NKX2-2, TWNK, PMPCB, GMPR2, PTGER2, PCDHGB1, APOE, MYO1G, SNAP91, ALDH7A1, MTSS1, HDLBP, DKK1, VAT1, PCNA, SLC25A3, LRRN2, ZFP64, H2AC25, LMBR1, ACP6, E2F4, TENM4, RBBP5, LRRC34,
CHD9, DRG2, AGGF1, MACROH2A2, SLC12A7, ITGB3BP, CD38, LMBRD2, HOOK2, PHACTR1, DERL2, TKFC, DENND2C, FBXO27, VPS72, UCHL3, RPF2, POLE3, EIF3A, TSSK3, PITPNC1, CST3, HOXA10, UBB, HOXB13,
RTN4RL1, BIRC6, ZFP42, NEUROG1, SULF2, DCLRE1C, VAMP1, NRSN1, CDKN2C, USP48, GDF7, ZIC5, GSX1, CEND1, GOT1, CBX7, ANAPC7, SLC7A3, GP5, EBF3, ZFP36L1, PLSCR1, ADGRV1, WDR47, OLFML2A,
ZFP57, H2BC13, TRIB3, RPL6, EPC2, RHBDD2, ZNRD2, AOX1, SFRP2, DYNC1I2, NTN1, IFITM3, PDGFA, NOL12, CEP95, GBF1, SLC6A1, MB, TMEM129, ZIC2, PDPN, ATCAY, BOK, HCK, MRPL43,
NEFL, SLC20A1, IL17RD, NUFIP2, ARSA, PPP1R8, EI24, SLIT2, NUDT5, ENPP2, PAX1, SFTPD, CTCF, CAPN10, RPL41, PPP1R15B, AASDHPPT, PAX6, MGAT3, AURKB, MIS12, CCHCR1, SLC9A2, EXOC3L1, TMEM144,
ST3GAL4, KIF15, MCF2, RPP14, GTF2F2, MRPS31, PGGHG, B9D1, UCK2, SOX17, RARB, CLDN4, SEMA6A, H2BC3, CNIH4, PCDHGB2, NFE2L2, TBXT, ZC3H10, SCAF4, KCNB1, TAF15, PHC1, PRKDC, DCAF10,
NIF3L1, PIP5KL1, ZNF280B, PTGER3, PCDHGB7, LIPH, ILDR1, GPR139, CFC1, PRPF38A, MRPS23, TMCO1, KCNH3, KLHL20, NUCKS1, ACY1, POLDIP3, GRIK4, ZCRB1, HOXB1, COBL, CDCA5, PIP5K1B, NEDD8, AIFM1,
TMEM70, LRRC2, ITPK1, ATF7IP, MOAP1, SOX2, ATP10D, DUSP12, NDUFS2, RBM14, LRPAP1, PHYHIP, AMOTL2, STMN2, PCDHGA12, FBXO15, BEST3, SLC6A12, LRRTM3, STK40, PMF1, MOS, TMEM106B, DAPK1, SLC27A2,
TCF7, GRSF1, MSH6, NANOG, SFRP1, IKBKG, KBTBD3, NRAS, MPHOSPH10, UGT1A5, PYM1, KIFC3, SHOX2, FGFR2, CBX1, DDX5, SALL1, ZMIZ1, ALG8, THBS2, LEFTY1, PSPH, ROR1, LFNG, PEF1,
TCEA3, CHST5, PIPOX, PEX11B, DPH1, OXCT1, PALM2AKAP2, DPPA3, ZNF280C, KAT7, TUT1, NVL, DST, CFAP100, PPP1R11, SDHB, GPA33, ZFHX3, DGKA, NDUFS1, ST6GAL1, STK16, PHPT1, NCBP2, TMEM131,
AP3B2, OSTF1, ATXN7L1, RIC8B, ATP5F1E, H2BC14, CWF19L2, SYPL2, PRDX5, TLE4, MCEE, SLC19A3, H1-2, SF3A1, REST, PIM1, SLBP, RMND5B, EYA1, FOXH1, RPL36, CCT6A, FUNDC1, MKRN3, VEGFC,
SLC25A22, ZMYND15, NFIA, PIK3R2, GCAT, MBOAT7, MCM4, HSPA1L, TMEFF1, PCDHGA4, UBE2D3, TCF19, NEK2, NDUFB3, CAPN2, SRRM2, WDR31, PGAP6, HSPA1A, TACC3, RBM12B, SMS, MAX, TNFAIP1, RAB4B,
IL10, EEF1B2, WNT1, TIPRL, NUDT3, DIDO1, HNRNPA1, DNAJC8, CDK5RAP1, ANKRD6, PLEKHA7, RPS12, PTPRU, LAPTM5, RPS20, CDCA2, FTSJ1, EDN2, MRPS2, ANXA7, NCK2, CASQ2, MRPL38, SLC25A40, SET,
EPC1, PPHLN1, MAP3K7, DET1, ETV5, H2BC15, RBKS, RHOF, TRAPPC5, PTGFRN, DYRK3, TUBB4B, TRNT1, HAS2, BMP8A, CRYL1, MOB4, DDB1, IL6ST, MSLN, SIL1, CDT1, CDCA7, SPIC, ADIPOR2,
SNX11, MAP2K3, HSPA1B, KYAT1, CCT7, HEMK1, SLC30A1, STAG1, LRRC1, POLR3B, ADAMTS4, COX5B, BTN2A2, HNRNPDL, RPS17, TMEM50A, NFKBIA, PLEKHJ1, NSG2, TEAD1, COPS4, SLC5A11, ZFYVE16, WNT8A, ANKRD10,
POU5F1, JAM2, BABAM2, CHEK1, CMTM1, MECR, CENPP, CAMK1G, H4C12, IL36G, NEFM, ITPKA, MYF5, NR6A1, PPIL3, MAF, EVX1, ZC3H7A, JARID2, TCL1A, PEX3, EVC2, GRAP2, EXOSC6, TRIM34,
SH3BP4, EPHX4, RERG, ATP5IF1, RAI14, CBX5, AMH, H1-5, PCDHGB6, MAPK4, POLR1H, ADPGK, ARHGAP1, PPP1R16A, ZBTB40, LAMC2, H2AX, MGA, PITX3, CHRNA4, GOSR1, PCDHGA10, LEFTY2, PTCH2, NUP50,
ETV4, ADSS2, ESRP1, KCTD3, IFT20, TBC1D13, TMEM143, ATP5PF, RPL7A, SEMA6C, MED11, DBF4, HDAC2, GINS3, GAPDH, KCTD9, RPAIN, CDX4, HOXB4, MT1A, SLC18A3, CCR6, ORC2, RPS21, WT1,
DUT, SLC26A2, NUP88, PPTC7, HEXB, DUSP6, GALR2, TBC1D9, CASTOR3P, RFX4, XRN2, LYSMD3, BPGM, SHISA2, NDUFA13, NODAL, SYTL1, RPL5, CYP26A1, CMKLR2, HOXD11, ARHGAP12, GRHL3, TCF3, UHRF2,
ALDH1A2, MTFR1, RAB33A, SF3A2, ADGRA2, R3HDM1, FUBP3, H2BC26, ALAD, SPRED1, SUPT7L, GADD45G, KLF9, OSR2, AGFG1, DAB1, B4GALT3, PAX9, CDX1, ATOH1, WRAP53, FBXL14, PTCH1, KLF2, APOC1,
ORC1, TSSK6, NRARP, FN1, PSMB3, RAB29, IFITM1, GPC3, PCYT1A, CRMP1, DLL1, RND2, IFITM2, GTF2B, GJB3, SURF6, NANP, STC2, ID2, KCNRG, HS6ST2, CDC20, PRKCE, CNN3, PPM1K,
ADAT2, RUNDC3A, REXO4, KDM8, RSRC1, RLIM, PER2, MEIS1, RARG, PEX1, AVPI1, ASXL1, DHX40, ANKRD37, MRPL1, MSX2, PDGFC, RFESD, NOL3, SLC39A14, SOX13, NOTCH1, ADIPOR1, DLX5, PPP2R5B,
HIVEP1, PRDM8, GABPA, TRIM16, KDM2B, ERCC1, CENPO, HPS3, SIRPA, SOCS2, COX5A, HNRNPU, REEP3, TSEN34, H3C11, SYNGR4, OTOP1, ENTPD1, CAMK2N1, ALKBH3, OGT, SLC4A1AP, SRMS, PRMT8, MYBL2,
TMOD3, NOL9, VDAC1, FBF1, CDK5R2, TMEM168, PDE6A, MTHFD1, EVC, WDR75, FOXRED2, GAD2, EPHX2, SPRY2, GTF3C3, RIF1, DPM2, TAS1R1, ZMAT3, METTL6, ZWINT, FAM174A, CRIPTO
